dimethylallyl diphosphate biosynthetic process
Saccharomyces cerevisiae S288C, Gene Ontology annotations

The chemical reactions and pathways resulting in the formation of dimethylallyl diphosphate.

Identifier: GO:0050992
Synonyms: dimethylallyl diphosphate anabolism; dimethylallyl diphosphate biosynthesis; dimethylallyl diphosphate formation; dimethylallyl diphosphate synthesis; dimethylallyl pyrophosphate biosynthesis; dimethylallyl pyrophosphate biosynthetic process
Parent terms: is a phospholipid biosynthetic process; is a dimethylallyl diphosphate metabolic process
Aspect: biological process
Evidence codes: IEA electronic annotation

Genes annotated directly (1):
- IDI1 (isopentenyl-diphosphate delta-isomerase IDI1): involved in, IEA
